# 20081105-Table4

Organism: Homo sapiens
Source: Harmonizome dataset GeneSigDB Published Gene Signatures
Set type: PubMedID
Association: gene-PubMedID associations by PubMedID of publication reporting gene signature
Measurement: association by data aggregation

Genes (24):
PLOD2, EFNB2, SBDS, ADAM10, ATXN1, MBNL2, ACVR1, PDGFRA, ZHX1, EVI5, YWHAG, EIF5A2, PLCG1, NAMPT, CAMSAP2, CD164, SNAP23, ABL2, GPRASP2, BNC2, SMAD7, AHR, SP3, DCUN1D4

Study: PMID:20081105
Link: http://genesigdb.org/genesigdb/signaturedetail.jsp?signatureId=20081105-Table4
